Transcription factor: ZNF705A (zinc finger protein 705A)
Species: Homo sapiens
Database: ChEA3 tissue library, adipose
Content: genes co-expressed with the factor in samples of this tissue

Co-expressed genes (300):
HCG22 PPP1R2P1 CEACAM20 GLUD1P6 SPINK7 ALPI C3orf85 RP11-343C2.7 FAM25A CPLX3 DEFB109B RP11-303G3.6 UGT2B17 RP11-84A14.6 CYP4A26P SIGLEC22P RP11-403I13.4 CTC-295J13.3 CEP164P1 SLC39A12 DPPA2P4 RP11-672F9.1 GRM5 CTD-2285G11.1 GPR79P
RP11-382B18.5 MRPL35P3 RP11-403I13.9 KRTAP5-2 RP11-123K3.4 RP11-404P21.9 PFN1P3 CLVS2 AC144568.4 UBE2L2 RP11-15B24.3 CYP4A27P KCNK4 RP11-508N22.9 ANTXRLP1 RP11-433C9.3 AF001550.9 ENPP7P3 FAM3D CALML3 AC016582.2 OR52H2P ENPP7P4 SERTM2 PFN1P4
RP11-392E22.5 LGALS9DP CTD-2313N18.7 ZCCHC12 PGBD4P3 PARP4P3 ANKRD18CP GLUD1P2 RP11-613H2.1 IFITM4P HNRNPA1P7 RP11-586K12.13 AC004381.8 APOA4 RP11-157L3.6 RP11-402G3.5 RP3-465N24.5 TRGV1 RP11-474N8.9 HSFY2 INHCAP RP11-193F5.4 CTD-2666L21.1 RP11-885B4.2 RFPL1
OR6F1 MRPL42P4 CTD-2207L17.1 RP11-6B6.3 RAB40AL RP1-37E16.12 XX-FW81066F1.2 ACSM4 RP4-614O4.11 MS4A15 SI BRINP3 SPTLC1P1 CTD-2547E10.6 DUXAP8 RP11-77K12.5 ENPP7P1 RP11-23J9.6 RPS21P4 NBPF5P CCDC196 COX7BP2 DASS-23B5.1 MGAM2 DEFB109A
AC000095.12 CHRM1 PRSS51 FSTL5 RP13-210D15.4 AC005779.2 UPK1A RP11-343C2.9 RP11-848G14.2 CD99P1 PDE4DIPP4 CLCA4 RPS10P14 AP005242.1 CTXN2 RP11-605P22.1 ARSLP1 YTHDF3 RP3-391O22.3 LINC00674 SMURF2P1 RP11-407P15.1 RP11-402G3.3 RP11-119J18.1 AC007272.3
ANKRD62P1 DDN VPS11 LY6D RNASE7 MIPEPP3 ACMSD CDH9 RP11-741G21.1 LRRC7 RP11-213G2.1 AGAP13P CA7 RPL7P42 RP11-157F24.1 LCT TMEM238L RP11-454P7.3 FAM25BP ZP3RP PTMAP4 CFAP47 RP11-1223D19.2 ACSM5P1 AC092835.2
RP11-23J9.7 SRP54-AS1 PPP1R2 HMGN2P38 EEF1DP2 KRT18P12 SERPINA15P CSPG4P5 RP11-697N18.3 PTP4A1P6 RP11-1223D19.1 RP13-210D15.9 RP11-330M2.4 RP5-937E21.8 TDH RP11-55J15.2 AC025263.3 BMS1P7 DEFA6 BP-2171C21.2 RP11-64D22.5 CATSPERZ PFN1P6 SPDYE18 GIMD1
RP11-403P17.5 LA16C-60H5.7 GLYCAM1 RNY4P13 FAM187B2P ANOS2P DEFB109D SMIM2 KCNJ4 NUS1P2 AC009120.3 TRIM31 DEFB131A RP11-113C12.4 HMGN2P27 FAM238A ZNF705EP GCSHP3 OR2A4 AC007228.8 AC055876.1 SCAMP1 RP11-506K19.1 AC073464.7 RPL13P6
TRIM26BP RPSAP41 RP11-248C1.3 UBE2Q2P6 RP11-553K23.2 CDX1 OR8T1P RP11-119D9.4 CCDC192 RP11-425L10.1 CKS1BP7 RFPL2 ALPP RP11-307N16.6 NDP RP11-204M4.2 CCDC175 RP11-795F19.5 RP11-401E9.3 RP11-74C1.2 RP11-763B22.3 BMS1P4 LDC1P UGT2B7 AC007389.1
RP11-369J21.13 RP11-403F21.4 CCDC150P1 SLC17A6 TPTE2P5 RPL23AP11 STRIP1 WASHC2FP FAM91A3P RP11-96L14.7 CH17-270A2.2 RP4-533D7.3 LILRA4 CR848007.2 BMS1P17 RP11-262H14.11 RNASE3 MBL3P OR3A3 H3P4 RP11-145E5.5 RPL23AP64 EVX1 RPL23AP34 GJA9
ANKFN1 LMAN1L LYPD8 NUP210P3 CTNNA2 RP11-686G8.1 TMEM191B RSU1P2 RP11-815J4.6 RP3-511B24.5 AC129778.2 RP11-58C22.1 PPP1R2P4 RP11-322E11.6 ST3GAL1P1 PTCHD3P1 KCNJ10 RP11-496I2.5 RPL23AP1 MT1X RPL23AP51 CYP4F25P KHDRBS2 ERLEC1P1 PCBP2
RP11-727A23.1 CCL27 PPP1R2P2 RP11-505K9.4 TRGV3 OR51B5 NR2E3 GPR61 SLC25A24P1 RP11-1221G12.2 KRT18P60 HMGB3P20 UBXN8 RP11-481L19.3 RNASE2 OR2A1 RPL23AP53 C3orf86P ATE1OSP PYY2 DMBT1 MRPS31P4 FAM86FP AP002884.2 CTD-2104P17.1
